phosphatidylinositol-3,4,5-trisphosphate 3-phosphatase activity
Bos taurus, Gene Ontology annotations

Catalysis of the reaction: phosphatidylinositol-3,4,5-trisphosphate + H2O = phosphatidylinositol-4,5-bisphosphate + phosphate.

Identifier: GO:0016314
Synonyms: PI(3)P 3-phosphatase activity; PI(3,4,5)P3 3-phosphatase activity; PtdIns(3,4,5)P3 3-phosphatase activity
Parent terms: is a phosphatidylinositol trisphosphate phosphatase activity
Aspect: molecular function
Evidence codes: IBA biological aspect of ancestor; IEA electronic annotation

Genes annotated directly (3):
- LOC516736 (phosphatidylinositol 3,4,5-trisphosphate 3-phosphatase TPTE2): enables, IBA
- PTEN (phosphatase and tensin homolog): enables, IEA
- PTPRQ (protein tyrosine phosphatase receptor type Q): enables, IEA
